Organism: Homo sapiens
Source: Harmonizome dataset GO Biological Process Annotations 2025
Set type: biological process
Association: gene-biological process associations from curated gene annotations
Measurement: association by literature curation

Genes (13):
- CDH15 (cadherin 15)
- SOD1 (superoxide dismutase 1)
- CNGB1 (cyclic nucleotide gated channel subunit beta 1)
- ARMS2 (age-related maculopathy susceptibility 2)
- CCDC66 (coiled-coil domain containing 66)
- POC1B (POC1 centriolar protein B)
- CRB2 (crumbs cell polarity complex component 2)
- SLC28A2 (solute carrier family 28 member 2)
- RPE65 (retinoid isomerohydrolase RPE65)
- ATP1B2 (ATPase Na+/K+ transporting subunit beta 2)
- TULP1 (TUB like protein 1)
- WHRN (whirlin)
- BBS4 (Bardet-Biedl syndrome 4)

Gene list: retina homeostasis
A tissue homeostatic process involved in the maintenance of an internal equilibrium within the retina of the eye, including control of cellular proliferation and death and control of metabolic function. (Gene Ontology, GO_0001895)
Link: http://amigo.geneontology.org/amigo/term/GO:0001895
